Organism: Mus musculus
Source: miEAA, miRTarBase mature

microRNAs (3):
- mmu-miR-1968-5p
- mmu-miR-450b-5p
- mmu-miR-181a-5p

microRNA set: Prrg1
